labellar taste bristle sensory neuron
Drosophila melanogaster, Alliance of Genome Resources curated wild-type expression

Sensory neuron that innervates a labellar taste bristle. Each bristle contains 2-4 chemosensory neurons and one mechanosensory neuron (Shanbhag et al., 2001).

Identifier: FBbt:00048029
Parent terms: is a adult labial sensory neuron; is a bristle sensory neuron
Child terms with annotated genes: labellar taste bristle mechanosensory neuron (1); labellar taste bristle chemosensory neuron (14)

Genes expressed here (1):
- alka (alkaliphile): (adult stage, in situ reporter) PMID:36941450

Further genes annotated to more specific terms (14):
fru, fuss, Gr22f, Gr33a, Gr59c, Gr5a, Gr64f, Ir25a, Ir76b, Ir7c, Ir94e, ppk23, ppk28, ppk29
